positive regulation of macrophage activation (GO:0043032)
Homo sapiens, miEAA, GO Annotations mature

microRNAs (1):
- hsa-miR-145-3p
